aerobic electron transport chain
Mus musculus, Gene Ontology annotations

A process in which a series of electron carriers operate together to transfer electrons from donors such as NADH and FADH2 to oxygen to generate a transmembrane electrochemical gradient.

Identifier: GO:0019646
Parent terms: is a aerobic respiration; is a respiratory electron transport chain; part of oxidative phosphorylation
Child terms with annotated genes: mitochondrial electron transport, NADH to ubiquinone (27); mitochondrial electron transport, succinate to ubiquinone (5); mitochondrial electron transport, ubiquinol to cytochrome c (13); mitochondrial electron transport, cytochrome c to oxygen (18)
Aspect: biological process
Evidence codes: IEA electronic annotation; ISS sequence or structural similarity

Genes annotated directly (2):
- mt-Co3 (cytochrome c oxidase III, mitochondrial): involved in, IEA
- Slc25a51 (solute carrier family 25, member 51): involved in, ISS

Further genes annotated to more specific terms (60):
Cox7b Ndufb6 Cox7a2l Ndufa8 Ndufa11 Coq9 Ndufs6 Uqcc3 Cyct Cox5a mt-Nd4 Cox7a1 Cox6a1 Dld Cyc1 Ndufb9 Ndufa7 Uqcrc2 Ndufv1 Ndufb2 Ndufv2 Cox4i2 Cox5b Ndufb8 Sdhaf2
Ndufs8 Cox7a2 mt-Cytb Uqcrh Uqcrc1 Cox6a2 mt-Nd2 Cox4i1 Cox7b2 mt-Nd1 Sdhb Cox7c Bdnf Ndufs2 Ndufc2 Ndufs1 Ndufb3 mt-Nd6 Uqcrfs1 Sdhc Cycs Uqcr11 Uqcrb Uqcr10 Ndufs7
mt-Nd5 Uqcrq Cox8c Sdha Cox8a mt-Nd3 Sdhd Ndufa10 Cox8b Ndufs3
